Organism: Homo sapiens
Source: Enrichr library Jensen COMPARTMENTS
Set type: proteins located in a subcellular compartment
Resource: http://compartments.jensenlab.org/

Genes (12):
BIRC2, DNMT3A, ESCO2, H2AX, MAEL, PLK4, SIN3B, SMARCB1, SMARCC1, SUMO1, UBE2A, UBE2B

Gene list: XY body
